Compound: KA1010
Species: Homo sapiens
Database: DGIdb

Targets (11):
- HDAC1 (histone deacetylase 1): inhibitor; GuideToPharmacology
- HDAC10 (histone deacetylase 10): inhibitor; GuideToPharmacology
- HDAC11 (histone deacetylase 11): inhibitor; GuideToPharmacology
- HDAC2 (histone deacetylase 2): inhibitor; GuideToPharmacology
- HDAC3 (histone deacetylase 3): inhibitor; GuideToPharmacology
- HDAC4 (histone deacetylase 4): inhibitor; GuideToPharmacology
- HDAC5 (histone deacetylase 5): inhibitor; GuideToPharmacology
- HDAC6 (histone deacetylase 6): inhibitor; GuideToPharmacology
- HDAC7 (histone deacetylase 7): inhibitor; GuideToPharmacology
- HDAC8 (histone deacetylase 8): inhibitor; GuideToPharmacology
- HDAC9 (histone deacetylase 9): inhibitor; GuideToPharmacology
